# high-affinity lysine transmembrane transporter activity

Organism: Drosophila melanogaster
Source: Gene Ontology annotations
Aspect: molecular function
Evidence codes: IBA biological aspect of ancestor

Enables the transfer of lysine from one side of a membrane to the other. In high-affinity transport the transporter is able to bind the solute even if it is only present at very low concentrations.

Genes annotated directly (2):
- CG5646 (uncharacterized protein): enables, IBA
- CG4995 (uncharacterized protein): enables, IBA

Identifier: GO:0005292
Synonyms: high affinity lysine transmembrane transporter activity
Parent terms: is a high-affinity basic amino acid transmembrane transporter activity; is a L-lysine transmembrane transporter activity
